Organism: Homo sapiens
Source: PTMsigDB
Category: kinase substrate sites from in vitro kinase-to-phosphosite screens

Substrates and sites (73):
- PNP (purine nucleoside phosphorylase): Y249
- RPL4 (ribosomal protein L4): Y264
- PRKDC (protein kinase, DNA-activated, catalytic subunit): Y4046
- PPP5C (protein phosphatase 5 catalytic subunit): Y119
- GSR (glutathione-disulfide reductase): Y289
- PCYOX1 (prenylcysteine oxidase 1): Y421
- EML4 (EMAP like 4): Y226
- FLNA (filamin A): Y1308
- ATP2B1 (ATPase plasma membrane Ca2+ transporting 1): Y1093
- MATR3 (matrin 3): Y773
- MOB1B (MOB kinase activator 1B): Y26
- SAP30BP (SAP30 binding protein): Y149
- DIDO1 (death inducer-obliterator 1): Y1700
- TLN1 (talin 1): Y127
- DYNC1LI2 (dynein cytoplasmic 1 light intermediate chain 2): Y107
- CDK6 (cyclin dependent kinase 6): Y24
- SHMT2 (serine hydroxymethyltransferase 2): Y207
- INPPL1 (inositol polyphosphate phosphatase like 1): Y1135
- CTNND1 (catenin delta 1): Y217; Y865
- HBS1L (HBS1 like translational GTPase): Y58
- BAIAP2 (BAR/IMD domain containing adaptor protein 2): Y164
- NUCLEOLIN (nucleolin multifunctional protein): Y462
- P0DP25: Y139
- PLEC (plectin): Y3225
- DPYSL2 (dihydropyrimidinase like 2): Y499
- YRDC (yrdC N6-threonylcarbamoyltransferase domain containing): Y278
- EIF4A3 (eukaryotic translation initiation factor 4A3): Y155
- RBM17 (RNA binding motif protein 17): Y214
- EEF1AKMT4 (EEF1A lysine methyltransferase 4): Y25
- DNAJC8 (DnaJ heat shock protein family (Hsp40) member C8): Y24
- PARD3 (par-3 family cell polarity regulator): Y1043
- SF3A3 (splicing factor 3a subunit 3): Y479
- BCAR1 (BCAR1 scaffold protein, Cas family member): Y433; Y280
- UFD1 (ubiquitin recognition factor in ER associated degradation 1): Y261
- FLNB (filamin B): Y1407
- Q6ZSR9: Y28
- E9PLY5: Y23
- H2BC13 (H2B clustered histone 13): Y38
- RAB7A (RAB7A, member RAS oncogene family): Y183
- DCTN4 (dynactin subunit 4): Y94
- OXCT1 (3-oxoacid CoA-transferase 1): Y43
- ATG2B (autophagy related 2B): Y264
- DLG1 (discs large MAGUK scaffold protein 1): Y709
- LMNA (lamin A/C): Y45
- LPP (LIM domain containing preferred translocation partner in lipoma): Y317; Y297
- SCYL1 (SCY1 like pseudokinase 1): Y624
- HTATSF1 (HIV-1 Tat specific factor 1): Y650
- SPTBN1 (spectrin beta, non-erythrocytic 1): Y493
- SLC39A10 (solute carrier family 39 member 10): Y596
- HDLBP (high density lipoprotein binding protein): Y40
- RHOG (ras homolog family member G): Y32
- SND1 (staphylococcal nuclease and tudor domain containing 1): Y109
- DSTN (destrin, actin depolymerizing factor): Y82; Y85
- NUP98 (nucleoporin 98 and 96 precursor): Y1112
- CPSF6 (cleavage and polyadenylation specific factor 6): Y317
- OTUD4 (OTU deubiquitinase 4): Y373
- GAB1 (GRB2 associated binding protein 1): Y657
- ERC1 (ELKS/RAB6-interacting/CAST family member 1): Y963
- RPAP3 (RNA polymerase II associated protein 3): Y90
- TXNL4B (thioredoxin like 4B): Y146
- NELFE (negative elongation factor complex member E): Y367
- NOAZFP (nucleolar atypical zinc finger): Y315
- EMD (emerin): Y94; Y95
- RPSA (ribosomal protein SA): Y156
- TRIP6 (thyroid hormone receptor interactor 6): Y123
- HSP90AB1 (heat shock protein 90 alpha family class B member 1): Y484; Y485
- PSMD9 (proteasome 26S subunit, non-ATPase 9): Y41
- RNF113A (ring finger protein 113A): Y249
- PGM1 (phosphoglucomutase 1): Y353
- SPTLC2 (serine palmitoyltransferase long chain base subunit 2): Y557
- GBE1 (1,4-alpha-glucan branching enzyme 1): Y200
- PABPC1 (poly(A) binding protein cytoplasmic 1): Y291; Y297
- PPFIBP1 (PPFIB scaffold protein 1): Y798

Kinase: EPHA5 (EPH receptor A5)
